ZNF414 (Homo sapiens): relations recorded in curated interaction databases

ZNF414 interacts with ADAMTSL4 (IntAct/BioGRID) [PMID 32296183]; AGGF1 (IntAct/BioGRID) [PMID 28514442, 33961781]; AHCYL1 (IntAct/BioGRID) [PMID 28514442, 33961781]; AHCYL2 (IntAct/BioGRID) [PMID 28514442, 33961781]; ANGEL1 (IntAct/BioGRID) [PMID 26186194, 28514442, 33961781]; ANKHD1 (IntAct/BioGRID) [PMID 28514442, 33961781]; ANKRD17 (IntAct/BioGRID) [PMID 28514442, 33961781]; ANKRD50 (IntAct/BioGRID) [PMID 28514442, 33961781]; ANKRD52 (IntAct/BioGRID) [PMID 28514442, 33961781]; ATG3 (IntAct/BioGRID) [PMID 28514442]; BTBD1 (BioGRID) [PMID 33961781]; CALCOCO2 (IntAct/BioGRID) [PMID 32296183]; CARD10 (IntAct/BioGRID) [PMID 32296183]; CASK (IntAct/BioGRID) [PMID 28514442, 33961781]; CFP (IntAct/BioGRID) [PMID 32296183]; CNFN (IntAct/BioGRID) [PMID 32296183]; CTU1 (BioGRID) [PMID 33961781]; CTU2 (BioGRID) [PMID 33961781]; CYSRT1 (IntAct/BioGRID) [PMID 32296183]; DCAF16 (IntAct/BioGRID) [PMID 28514442, 33961781]; DEPDC5 (BioGRID) [PMID 26186194, 33961781]; DHPS (IntAct/BioGRID) [PMID 28514442, 33961781]; EDRF1 (IntAct/BioGRID) [PMID 26186194, 28514442, 33961781]; EHMT2 (BioGRID) [PMID 33961781]; ERBIN (IntAct/BioGRID) [PMID 28514442, 33961781].
ZNF414 interacts with FBLN2 (IntAct/BioGRID) [PMID 32296183]; GATD1 (IntAct/BioGRID) [PMID 28514442]; GOLGA2 (IntAct/BioGRID) [PMID 25416956, 31515488, 32296183]; GOLGA6L9 (IntAct/BioGRID) [PMID 32296183]; GPX1 (BioGRID) [PMID 33961781]; HOMER3 (IntAct/BioGRID) [PMID 32296183]; HSD17B8 (IntAct/BioGRID) [PMID 26186194, 28514442, 33961781]; HSPA9 (BioGRID) [PMID 33961781]; IPO5 (IntAct/BioGRID) [PMID 28514442]; ITIH6 (IntAct/BioGRID) [PMID 32296183]; KANK2 (IntAct/BioGRID) [PMID 32296183]; KBTBD6 (BioGRID) [PMID 33961781]; KBTBD7 (IntAct/BioGRID) [PMID 28514442, 33961781]; KDM4A (IntAct/BioGRID) [PMID 28514442, 33961781]; KDM4B (IntAct/BioGRID) [PMID 26186194, 28514442, 33961781]; KLHL13 (BioGRID) [PMID 33961781]; KLHL21 (BioGRID) [PMID 33961781]; KLHL24 (BioGRID) [PMID 33961781]; KLHL9 (BioGRID) [PMID 33961781]; KRT31 (IntAct/BioGRID) [PMID 32296183]; KRT34 (IntAct/BioGRID) [PMID 32296183]; KRT36 (IntAct/BioGRID) [PMID 32296183]; KRT86 (IntAct/BioGRID) [PMID 32296183]; KRTAP1-3 (IntAct/BioGRID) [PMID 32296183]; KRTAP10-7 (IntAct/BioGRID) [PMID 32296183].
ZNF414 interacts with KRTAP10-8 (IntAct/BioGRID) [PMID 32296183]; KRTAP13-3 (IntAct/BioGRID) [PMID 32296183]; KRTAP19-1 (IntAct/BioGRID) [PMID 32296183]; KRTAP19-5 (IntAct/BioGRID) [PMID 32296183]; KRTAP19-6 (IntAct/BioGRID) [PMID 32296183]; KRTAP3-1 (IntAct/BioGRID) [PMID 32296183]; KRTAP4-12 (IntAct/BioGRID) [PMID 32296183]; KRTAP5-9 (IntAct/BioGRID) [PMID 32296183]; KRTAP6-1 (IntAct/BioGRID) [PMID 32296183]; KRTAP6-2 (IntAct/BioGRID) [PMID 32296183]; KRTAP6-3 (BioGRID) [PMID 32296183]; KRTAP9-3 (IntAct/BioGRID) [PMID 32296183]; LRRC1 (BioGRID) [PMID 33961781]; LZTS2 (BioGRID) [PMID 33961781]; MAPK9 (IntAct/BioGRID) [PMID 28514442, 33961781]; MDFI (IntAct/BioGRID) [PMID 32296183]; MGAT5B (BioGRID) [PMID 32296183]; MKRN3 (IntAct/BioGRID) [PMID 32296183]; MTMR4 (IntAct/BioGRID) [PMID 28514442, 33961781]; MTUS2 (IntAct/BioGRID) [PMID 32296183]; NBPF19 (BioGRID) [PMID 32296183]; NISCH (BioGRID) [PMID 33961781]; NOC4L (IntAct/BioGRID) [PMID 28514442, 33961781]; NOP14 (IntAct/BioGRID) [PMID 28514442, 33961781]; NOTCH2NLA (BioGRID) [PMID 32296183].
ZNF414 interacts with NOTCH2NLC (IntAct) [PMID 32296183]; NPRL2 (IntAct/BioGRID) [PMID 26186194, 28514442, 33961781]; NPRL3 (BioGRID) [PMID 26186194, 33961781]; OSBPL6 (IntAct/BioGRID) [PMID 28514442, 33961781]; PBK (IntAct/BioGRID) [PMID 28514442, 33961781]; PDE4DIP (IntAct/BioGRID) [PMID 32296183]; PICK1 (IntAct/BioGRID) [PMID 32296183]; PNMA2 (IntAct/BioGRID) [PMID 28514442, 33961781]; POU2AF1 (IntAct/BioGRID) [PMID 32296183]; PPP1R16A (IntAct/BioGRID) [PMID 32296183]; PPP1R1A (BioGRID) [PMID 26186194]; PPP2R1A (BioGRID) [PMID 33961781]; PPP2R2A (BioGRID) [PMID 33961781]; PPP2R2D (IntAct/BioGRID) [PMID 28514442, 33961781]; PPP2R3A (BioGRID) [PMID 33961781]; PPP2R3B (IntAct/BioGRID) [PMID 28514442, 33961781]; RBCK1 (IntAct/BioGRID) [PMID 32296183]; RBM11 (IntAct/BioGRID) [PMID 32296183]; RNF125 (BioGRID) [PMID 32296183]; SH2B2 (IntAct/BioGRID) [PMID 32296183]; SHCBP1 (IntAct/BioGRID) [PMID 28514442, 33961781]; SORBS3 (IntAct/BioGRID) [PMID 32296183]; SPRED1 (IntAct) [PMID 32814053]; SPRED2 (IntAct/BioGRID) [PMID 32296183]; SRGAP2 (BioGRID) [PMID 33961781].
ZNF414 interacts with TBC1D4 (BioGRID) [PMID 33961781]; TERF2IP (IntAct/BioGRID) [PMID 21044950]; TEX11 (IntAct/BioGRID/HPRD) [PMID 16189514, 32296183]; THNSL1 (IntAct/BioGRID) [PMID 28514442, 33961781]; TLE5 (IntAct/BioGRID) [PMID 32296183]; TRIM10 (IntAct/BioGRID) [PMID 32296183]; TRIM27 (IntAct/BioGRID) [PMID 32296183]; TRIM42 (IntAct/BioGRID) [PMID 32296183]; USP7 (BioGRID) [PMID 33961781]; WWOX (IntAct/BioGRID) [PMID 32296183]; ZMYND12 (IntAct/BioGRID) [PMID 32296183]; ZRANB1 (IntAct/BioGRID) [PMID 28514442, 33961781].